# hexokinase activity

Organism: Xenopus tropicalis
Source: Gene Ontology annotations
Aspect: molecular function
Evidence codes: IEA electronic annotation

Catalysis of the reaction: ATP + D-hexose = ADP + D-hexose 6-phosphate.

Genes annotated directly: enables, IEA (6):
- LOC100492955 (hexokinase-2)
- hk3 (hexokinase 3)
- hkdc1 (hexokinase domain containing 1)
- hk1 (hexokinase 1)
- gck (glucokinase (hexokinase 4))
- hkdc1l (hexokinase domain containing 1 like)

Further genes annotated to more specific terms (1):
LOC100493823

Identifier: GO:0004396
Parent terms: is a phosphotransferase activity, alcohol group as acceptor; is a carbohydrate kinase activity
Child terms with annotated genes: glucokinase activity (6); fructokinase activity (6); mannokinase activity (2)
